Organism: Xenopus tropicalis
Source: Gene Ontology annotations
Aspect: biological process
Evidence codes: IBA biological aspect of ancestor

Genes annotated directly: involved in, IBA (10):
LOC100496654, scn1a, scn1b, scn2a, scn2b, scn3a, scn4a, scn4b, scn5a, scn8a

Further genes annotated to more specific terms (3):
kcne1, scn3b, snta1

GO term: cardiac muscle cell action potential involved in contraction
An action potential that occurs in a cardiac muscle cell and is involved in its contraction.
Identifier: GO:0086002
Parent terms: is a cardiac muscle cell action potential; part of cardiac muscle cell contraction
Child terms with annotated genes: ventricular cardiac muscle cell action potential (3)
